Organism: Saccharomyces cerevisiae S288C
Source: Alliance of Genome Resources disease annotations
Evidence codes: IEA electronic annotation

Associated genes (1):
- AQY1 (Aqy1p): marker via orthology, IEA based on AQP4 (Hsa)

Disease: cerebral amyloid angiopathy
An amyloidosis where amyloid protein progressively deposits in cerebral blood vessel walls with subsequent degenerative vascular changes that usually result in spontaneous cerebral hemorrhage, ischemic lesions and progressive dementia.
Identifier: DOID:9246
Synonyms: amyloid angiopathy; Amyloidosis - cerebral; cerebral amyloid angiopathies; congophilic angiopathies; Congophilic Angiopathy; Dutch hereditary cerebral amyloid angiopathy
Parent terms: is a cerebral arterial disease; is a inherited metabolic disorder; is a amyloidosis
